INTAC complex
Bos taurus, Gene Ontology annotations

A protein complex containing Integrator and protein phosphatase 2A core enzyme (PP2A-AC) that stably associates with the C-terminus of RNA polymerase II and promotes premature RNA polymerase II transcription termination.

Identifier: GO:0160232
Synonyms: integrator-PP2A complex
Parent terms: is a nuclear protein-containing complex
Aspect: cellular component
Evidence codes: IBA biological aspect of ancestor; IEA electronic annotation; ISS sequence or structural similarity

Genes annotated directly (5):
- INTS11 (integrator complex subunit 11): part of, IEA; ISS
- INTS7 (integrator complex subunit 7): part of, ISS; IBA; IEA
- INTS9 (integrator complex subunit 9): part of, IEA; ISS
- INTS14 (integrator complex subunit 14): part of, ISS; IEA
- PPP2CA (protein phosphatase 2 catalytic subunit alpha): part of, ISS; IEA

Genes annotated directly: part of, IEA (7):
- INTS3 (integrator complex subunit 3)
- INTS13 (integrator complex subunit 13)
- INTS4 (integrator complex subunit 4)
- INTS6 (integrator complex subunit 6)
- INTS12 (integrator complex subunit 12)
- INTS1 (integrator complex subunit 1)
- INTS15 (integrator complex subunit 15)
